GO term: oxaloacetate metabolic process
Species: Candida albicans SC5314
Database: Gene Ontology annotations
Description: The chemical reactions and pathways involving oxaloacetate, the anion of oxobutanedioic acid, an important intermediate in metabolism, especially as a component of the TCA cycle.
Identifier: GO:0006107
Synonyms: oxaloacetate metabolism
Parent terms: is a dicarboxylic acid metabolic process
Aspect: biological process
Evidence codes: IBA biological aspect of ancestor

Genes annotated directly (1):
- NIT3 (putative hydrolase): involved in, IBA
